Gene list: 2-CHLOROADENOSINE
Species: Homo sapiens
Database: Harmonizome dataset DGIdb Drug Targets 2026
Link: https://dgidb.org/results?searchType=drug&searchTerms=2-CHLOROADENOSINE
Set type: drug
Association: protein-drug associations by data aggregation and curation
Measurement: association by data aggregation

Genes (11):
RXFP2, SLC5A7, RXFP1, AVPR1B, ADORA2B, ADORA1, ADORA2A, HIF1A, MAPK1, IDH1, TP53
